Organism: Mus musculus
Source: RegNetwork

Targets (1):
Tcf3

Regulator: Sub1 (SUB1 homolog, transcriptional regulator)
